Serine/threonine-protein kinase pim-1 (PIM1)
Therapeutic Target Database, clinical trial target

Gene: PIM1
Synonyms: Pim-1 proto-oncogene, serine/threonine kinase; PIM
Class: Kinase
EC number: EC 2.7.11.1
Function: Exerts its oncogenic activity through: the regulation of MYC transcriptional activity, the regulation of cell cycle progression and by phosphorylation and inhibition of proapoptotic proteins (BAD, MAP3K5, FOXO3). Phosphorylation of MYC leads to an increase of MYC protein stability and thereby an increase of transcriptional activity. The stabilization of MYC exerted by PIM1 might explain partly the strong synergism between these two oncogenes in tumorigenesis. Mediates survival signaling through phosphorylation of BAD, which induces release of the anti-apoptotic protein Bcl-X(L)/BCL2L1. Phosphorylation of MAP3K5, an other proapoptotic protein, by PIM1, significantly decreases MAP3K5 kinase activity and inhibits MAP3K5-mediated phosphorylation of JNK and JNK/p38MAPK subsequently reducing caspase-3 activation and cell apoptosis. Stimulates cell cycle progression at the G1-S and G2-M transitions by phosphorylation of CDC25A and CDC25C. Phosphorylation of CDKN1A, a regulator of cell cycle progression at G1, results in the relocation of CDKN1A to the cytoplasm and enhanced CDKN1A protein stability. Promote cell cycle progression and tumorigenesis by down-regulating expression of a regulator of cell cycle progression, CDKN1B, at both transcriptional and post-translational levels. Phosphorylation of CDKN1B,induces 14-3-3-proteins binding, nuclear export and proteasome-dependent degradation. May affect the structure or silencing of chromatin by phosphorylating HP1 gamma/CBX3. Acts also as a regulator of homing and migration of bone marrow cells involving functional interaction with the CXCL12-CXCR4 signaling axis. Proto-oncogene with serine/threonine kinase activity involved in cell survival and cell proliferation and thus providing a selective advantage in tumorigenesis.

Drugs by highest clinical status
Phase 1/2: SEL-24 (inhibitor)
Phase 1: CXR-1002 (inhibitor)
Patented: Benzothiazine derivative 1 (inhibitor)
Investigative: NCGC00167772-01 (inhibitor); SMI-4a; PMID22136433C20 (inhibitor); PMID21982499C14k (inhibitor); leucettine L41 (inhibitor)
